NR1D1 (nuclear receptor subfamily 1 group D member 1)
Homo sapiens, ChEA3 tissue library, circulatory

Content: genes co-expressed with the factor in samples of this tissue

Co-expressed genes (300):
TICAM1, NCOR2, HPX, TFE3, STX1A, CCDC9, ZNF777, RASSF1, SLC25A28, GRINA, SUPT5H, ZYX, LY6E, AOC2, ANO7L1, ZNF319, FBRS, PPAN-P2RY11, KLF16, REM2, FOSL1, CLASRP, C17orf100, NLGN3, EEFSEC,
KCTD5, RBCK1, KCTD13, SCAF1, AC005077.14, PML, ZC3H3, CDC42EP1, CRTC2, SP6, ZNF628, NHLH1, ARTN, RP4-740C4.5, AC068134.10, VPS37C, ASCC2, ATP6V0C, RELA, UNC93B1, PPRC1, OGFR, SHFL, SRM, CEP170B,
SUPT6H, PYY2, GMEB2, SURF6, TECTA, PPP1R18, EMC6, TRIM26, ZNF316, CFAP410, ARHGAP39, CDK20, SIRT6, SLC35C1, SLC25A22, ZFAND3, SLC38A12, NAPA, RUSC2, TXNDC11, LASP1, TSSK5P, AMH, APC2, RIPOR1,
RAPGEFL1, TMCO4, PYY, ZNF296, PATL1, KRT8P12, METAP1D, MIER2, AP5Z1, SMAD3, ZNF598, PRCC, DPY19L2P5, SORBS3, MAPK7, GUCA1B, TRMT61A, SGTA, HM13, RHBDD3, BCL9L, ZNF385A, TMEM222, CSNK1D, ZNF425,
ZFPM1, FAM194C, NEURL3, USP36, C19orf47, ZNF408, GSK3A, R3HDM4, SHISA5, SACK1G, TNFRSF12A, SYCE2, ZFP41, RMDN3, PPP6R1, PPP1R12C, SPATS2L, TWNK, UNC5CL, CLDN6, ZSCAN12P1, GARIN1A, BRPF3, LMF2, ZC3H18,
KLHL29, SCAMP4, ZSWIM9, FRS3, STRN4, DDN, SNAPC4, ASMTL, CYP21A1P, GLIS2, MAFK, ARL8A, SOX15, NPHP4, SRP68, GET4, JADE2, GNG3, SF1, CCDC137, RP11-330H6.5, SETD1A, GJB5, OLFM5P, SLC5A11,
FHL3, RP11-250H24.2, OSGIN1, PRKXP1, FAM86C1P, PRR22, BCAN, ASB6, MAP7D1, RHBDD2, PISD, ATP2B3, SQSTM1, CDKN2A, MICAL2, PI4K2A, DOHH, ZNF865, RP1-102E24.6, UBQLNL, SRMS, ATP13A1, HSD17B3, MGRN1, TBC1D25,
HGS, ETV7, TEF, GTPBP1, EHD1, TESK1, GRIN2D, AP3D1, DPP9, DHX58, CHERP, TRIM14, CAMTA2, RUSF1, UBE2J2, ZNF837, ADPRS, PRICKLE3, BMP8A, RP11-347C12.12, SAP130, NOC4L, COG1, FARSA, KLC2,
SLC52A2, POM121C, SSH3, FNDC8, GDF15, ZNF335, SLC8A2, RP11-453E17.3, AKT1S1, SART1, ZNF696, TEKT1, MRPL4, CMTR1, HIRA, ARHGDIA, SMTNL1, NLRP9, ATF4, MYDGF, AC112497.1, COL11A2, MYD88, GPN2, OVGP1,
DAGLA, RP11-2C24.5, WDR45B, POMT2, HPS1, GAL3ST2, LRSAM1, SNAPC2, HELZ2, RNF114, YRDC, PHC2, PEX14, SCAMP3, VWA3A, SOX30, DNAJC11, PERM1, HGFAC, SNX8, REN, ALG3, PLEKHM2, STXBP2, CIZ1,
RPTOR, IFITM3, MAP3K10, MFSD12, MIPEPP3, SEC16A, OR7E115P, TOB2P1, NDOR1, TAF6, KPTN, CFAP184, C11orf68, GPR137, YKT6, WIZ, SMG6, ZNF592, REXO4, EPS15L1, ANKRD24, BNIP3P11, PLAC8L1, SLC6A13, ACR,
MC5R, HLA-DOB, SP2, TENT5B, AMOTL2, AC138969.4, PARP10, FCF1P2, BEST4, DHX37, CAPN15, ZNF213, ISG15, TPRN, IL17C, CACTIN, IQSEC2, ENDOU, NCLN, TRIP6, POLDIP2, DMPK, IFIT3, PEA15, SLC66A1
